BTBD16 (Homo sapiens): relations recorded in curated interaction databases

BTBD16 interacts with PAXIP1 (BioGRID) [PMID 22990118]; ROPN1 (IntAct/BioGRID) [PMID 32296183].